# single-stranded RNA binding (GO:0003727)

Organism: Mus musculus
Source: miEAA, GO Annotations indirect mature

microRNAs (144):
- mmu-let-7a-5p
- mmu-let-7b-5p
- mmu-let-7c-5p
- mmu-let-7d-5p
- mmu-let-7e-5p
- mmu-let-7f-5p
- mmu-let-7g-5p
- mmu-let-7i-5p
- mmu-miR-101a-3p
- mmu-miR-101b-3p
- mmu-miR-105
- mmu-miR-106a-5p
- mmu-miR-106b-5p
- mmu-miR-10a-5p
- mmu-miR-10b-5p
- mmu-miR-1195
- mmu-miR-1197-3p
- mmu-miR-1199-5p
- mmu-miR-124-3p
- mmu-miR-125a-5p
- mmu-miR-1264-3p
- mmu-miR-129-5p
- mmu-miR-133a-5p
- mmu-miR-136-5p
- mmu-miR-139-5p
- mmu-miR-142a-3p
- mmu-miR-149-5p
- mmu-miR-155-5p
- mmu-miR-15a-5p
- mmu-miR-17-5p
- mmu-miR-181a-5p
- mmu-miR-181b-5p
- mmu-miR-1896
- mmu-miR-1931
- mmu-miR-1955-3p
- mmu-miR-1955-5p
- mmu-miR-1961
- mmu-miR-1983
- mmu-miR-19a-3p
- mmu-miR-19b-3p
- mmu-miR-1b-5p
- mmu-miR-202-3p
- mmu-miR-20a-5p
- mmu-miR-20b-5p
- mmu-miR-212-3p
- mmu-miR-212-5p
- mmu-miR-216a-5p
- mmu-miR-216b-5p
- mmu-miR-223-3p
- mmu-miR-26a-5p
- mmu-miR-290a-3p
- mmu-miR-290a-5p
- mmu-miR-291a-3p
- mmu-miR-291a-5p
- mmu-miR-291b-5p
- mmu-miR-292a-3p
- mmu-miR-292a-5p
- mmu-miR-294-3p
- mmu-miR-295-3p
- mmu-miR-297a-5p
- mmu-miR-297b-3p
- mmu-miR-298-5p
- mmu-miR-29a-3p
- mmu-miR-29b-3p
- mmu-miR-29c-3p
- mmu-miR-301b-3p
- mmu-miR-302a-3p
- mmu-miR-302b-3p
- mmu-miR-302d-3p
- mmu-miR-3057-3p
- mmu-miR-3058-5p
- mmu-miR-3064-5p
- mmu-miR-3074-1-3p
- mmu-miR-3083-5p
- mmu-miR-3085-3p
- mmu-miR-3089-5p
- mmu-miR-3095-3p
- mmu-miR-3097-3p
- mmu-miR-3102-3p
- mmu-miR-3105-3p
- mmu-miR-329-3p
- mmu-miR-337-3p
- mmu-miR-338-3p
- mmu-miR-339-5p
- mmu-miR-340-5p
- mmu-miR-344d-3p
- mmu-miR-344e-3p
- mmu-miR-3473b
- mmu-miR-3572-3p
- mmu-miR-361-5p
- mmu-miR-362-3p
- mmu-miR-362-5p
- mmu-miR-363-5p
- mmu-miR-382-5p
- mmu-miR-410-3p
- mmu-miR-412-3p
- mmu-miR-425-5p
- mmu-miR-431-5p
- mmu-miR-450b-5p
- mmu-miR-451a
- mmu-miR-466a-3p
- mmu-miR-466b-3p
- mmu-miR-466c-3p
- mmu-miR-466d-3p
- mmu-miR-466e-3p
- mmu-miR-466i-3p
- mmu-miR-466n-3p
- mmu-miR-466p-3p
- mmu-miR-466q
- mmu-miR-467a-5p
- mmu-miR-467g
- mmu-miR-471-3p
- mmu-miR-488-3p
- mmu-miR-503-5p
- mmu-miR-5101
- mmu-miR-5113
- mmu-miR-5135
- mmu-miR-542-3p
- mmu-miR-544-5p
- mmu-miR-546
- mmu-miR-590-3p
- mmu-miR-654-3p
- mmu-miR-665-3p
- mmu-miR-669b-5p
- mmu-miR-669e-5p
- mmu-miR-669m-3p
- mmu-miR-672-5p
- mmu-miR-677-5p
- mmu-miR-679-3p
- mmu-miR-684
- mmu-miR-693-3p
- mmu-miR-694
- mmu-miR-706
- mmu-miR-709
- mmu-miR-717
- mmu-miR-743b-5p
- mmu-miR-758-3p
- mmu-miR-767
- mmu-miR-802-5p
- mmu-miR-804
- mmu-miR-875-3p
- mmu-miR-876-5p
- mmu-miR-93-5p
- mmu-miR-98-5p
